Cell type: Pancreatic progenitor cell, Pancreas
Species: Mus musculus
Database: CellMarker 2.0
Papers: Identification and characterization of label-retaining cells in mouse pancreas. Differentiation; research in biological diversity 2007 (PMID 17381540) | Identification of a novel putative pancreatic stem/progenitor cell marker DCAMKL-1 in normal mouse pancreas. American journal of physiology. Gastrointestinal and liver physiology 2010 (PMID 20522640) | Isolation of pancreatic progenitor cells with the surface marker of hematopoietic stem cells. International journal of endocrinology 2013 (PMID 23316230)
Tissue: Pancreas
Condition: normal

Marker genes (3):
- Dclk1 (doublecortin-like kinase 1): experiment (PMID 20522640)
- Kit (Kit proto-oncogene receptor tyrosine kinase): experiment (PMID 23316230)
- Met (met proto-oncogene, receptor tyrosine kinase): reported as c-Met; experiment (PMID 17381540)
